Organism: Homo sapiens
Source: miEAA, NPInter mature

microRNAs (14):
- hsa-miR-367-3p
- hsa-miR-548o-3p
- hsa-miR-92a-1-5p
- hsa-miR-25-3p
- hsa-miR-616-3p
- hsa-miR-373-3p
- hsa-miR-363-3p
- hsa-miR-3174
- hsa-miR-92b-3p
- hsa-miR-32-3p
- hsa-miR-3148
- hsa-miR-875-3p
- hsa-miR-448
- hsa-miR-877-3p

microRNA set: PCDH7
